Organism: Homo sapiens
Source: ChEA3 tissue library, fibroblast
Content: genes co-expressed with the factor in samples of this tissue

Co-expressed genes (300):
PTPN23, CSK, MAPKAPK2, ARHGDIA, RIPOR1, GRINA, PRKACA, CDC42EP1, CIZ1, ZNF865, ATN1, ZYX, PACS1, LMF2, SORBS3, GNB2, PPDPF, FBRS, CLPTM1, CIC, ATF6B, TMEM184B, LRP10, INF2, RIN3,
RAB5C, TGFB1, SYDE1, KDELR1, ZNF580, DLGAP4, SDF4, WIZ, PPP1R18, EHD2, ZDHHC8, FURIN, SCYL1, CRTC2, MAP7D1, CTDNEP1, SLC9A1, TFE3, SCAF1, MLLT1, PPP6R1, NUCB1, EHBP1L1, TIMP2, TSC22D4,
MGAT4B, GNAI2, UBALD1, NCOR2, AKT1S1, RAI1, ERF, EHD1, AJM1, PLXNB2, WDTC1, SKI, MYO1C, BCL9L, MAGEB3, GNA11, PIEZO1, TESK1, ANKRD23, CD81, ZMIZ2, SYVN1, SLC2A4RG, CYB5R3, HSF1,
PLOD3, KLF16, BNIP3P1, ENTREP3, ELF4, HNRNPUL2-BSCL2, CTD-2014N11.1, HBD, MRPS5, MEF2D, PIP5K1C, P4HB, ARHGAP23, HGS, CAPN1, MGAT1, PLBD2, AP2A1, NDST4, VASN, ABCA2, CAMTA2, MYO9B, MINK1, TMEM214,
LASP1, CLSTN1, CD276, RAVER1, ENG, CEP170B, FKBP10, FBRSL1, MGRN1, SLC38A10, RAB11FIP5, ANAPC2, TBC1D10B, CTDSP1, PLPPR2, PRKCSH, GDI1, RAB1B, ANKRD52, STX5, ATP6V0C, PTMS, PRR14, PPP1R12C, KLHL32,
BCAR1, RPS6KA4, PPARD, EFEMP2, PCDHGC3, GAS2L1, MARVELD1, USF2, SEMA5A, CTSZ, NLGN2, SRC, ACTN4, CANT1, TNFRSF1A, CRAT, MED25, ELK1, TMED5, GSK3A, SSX7, TNIP1, PLEKHM2, GPC1, ATXN2L,
MED15, ZNF358, NIBAN2, RAB35, SELENON, RASA3, UBXN6, PXN, TMED9, TNRC18, LAMP1, ARHGEF1, PLOD1, KIRREL1, PCNX3, ECE1, UBE2Z, RAB11FIP3, SMPD1, NDST1, RARA, COL1A1, YKT6, RRAS, SEC61A1,
MXRA8, INPPL1, CD160, RAB11B, CHPF2, RP11-257K9.8, FXR2, EML3, COL6A2, SCARF2, TRIM8, PIWIL2, LRRC43, ULK1, SEC16A, CERCAM, ZMIZ1, HOMER3, SLC39A7, ZFAND3, CHPF, POLR2A, TBC1D9B, GPR137, KCTD11,
TNFSF12, TMBIM1, SCAMP4, SLC38A12, DVL3, LTBP3, NDUFV1, KLC2, TICAM1, CPTP, ZNF598, SLC4A2, STARD3, KIFC3, OSBPL5, PPP1R9B, MAST2, CHTF8, LOXL1, SF3A2, FOXP4, ABCD1, NFIX, TLN1, SRPRA,
IQSEC1, MAN2B1, GNB1, PEA15, AKT1, ADAM15, SAMD4B, MRC2, PLEC, GIPC1, ABR, VPS37C, KATNIP, ENGASE, WASF2, DAPK3, SBNO2, MBOAT7, COL6A1, RAPGEF1, MAP2K3, STIM1, SF3B4, SSC5D, ABL1,
ACTN1, HSPB1, CD248, REXO1, RXRB, RBCK1, CREB3L1, CD151, EMILIN1, GLIS2, CLIP3, MAP4, TMEM240, LRFN4, POFUT2, RP11-627K11.1, CAVIN1, SF1, MAFK, PLXND1, NELFB, MYL9, GANAB, RBM42, IRAK1,
FLII, TLE5, BTBD2, CTIF, CHMP1A, TNS1, PRR12, TGOLN2, MYPOP, PCYOX1, TMEM127, ERGIC1, ARHGEF17, BGN, MYH9, PNPLA6, RPL9P28, ZDHHC5, MAP2K2, TMEM259, PHF1, CUEDC1, DLST, ZNF777, SCAMP1

Transcription factor: RELA (RELA proto-oncogene, NF-kB subunit)
